amine catabolic process
Pseudomonas aeruginosa PAO1, Gene Ontology annotations

The chemical reactions and pathways resulting in the breakdown of any organic compound that is weakly basic in character and contains an amino or a substituted amino group. Amines are called primary, secondary, or tertiary according to whether one, two, or three carbon atoms are attached to the nitrogen atom.

Identifier: GO:0009310
Synonyms: amine breakdown; amine catabolism; amine degradation
Parent terms: is a catabolic process; is a amine metabolic process
Child terms with annotated genes: biogenic amine catabolic process (20)
Aspect: biological process
Evidence codes: IBA biological aspect of ancestor

Genes annotated directly: involved in, IBA (7):
PA0219, PA3504, PA5312, PA4073, aruD, PA4189, PA2125

Further genes annotated to more specific terms (20):
PA5522, PA5396, PA1565, dgcB, dgcA, PA3356, PA5377, PA5376, betT1, PA3933, eutB, PA5397, spuA, spuB, PA5378, spuI, PA4025, PA2040, PA1566, spuC
